Set: SPIN1
Species: Homo sapiens
Database: Harmonizome dataset Pathway Commons Protein-Protein Interactions
Description: spindlin 1.  (NCBI Entrez Gene Database, 10927)
Link: http://www.ncbi.nlm.nih.gov/gene/10927
Set type: interacting protein
Association: protein-protein associations from low-throughput or high-throughput protein-protein interaction data
Measurement: association by data aggregation

Genes (333):
PRP4K, ARHGAP32, PHB2, SF3B2, RUVBL2, CUL5, H2AC13, TUBB3, CSNK2A1, CENPF, CLIC1, RPLP2, DGKE, RANGAP1, POTEKP, NONO, CSN2, H2BC17, HSPA1B, NUCLEOLIN, SAG, RPL19, S100A9, TUBA1C, CAPZA2,
PKM, TRPV4, AP3D1, HDLBP, DBT, H4C6, CPNE1, DGKZ, XRCC5, EIF4B, RPL26, KCNAB1, AGO3, SUN2, TUBA8, THRAP3, POLDIP3, POLR2E, CLTC, IPO8, VGF, EEF2, BACH2, RPS6, CCT6A,
PRPF31, ARHGEF11, NAP1L1, SRRM2, NOP10, CTNND1, WDR77, HSPA7, EIF3J, MYH9, ILF3, AP3B2, HNRNPA1, COPRS, POLR1G, MYO1C, MAP3K7, INA, PIK3R2, BCLAF1, TTN, ACTB, STK38, UBC, BSN,
FASN, RPS3A, AGO2, IGF2BP1, YBX3, MCM3, SF3B1, RPS17, POLR1A, RGS3, CAPN1, HNRNPH1, RPL14, HNRNPC, YBX1, SPTBN1, BAG3, NKTR, GAPDH, GRK5, SDC3, PRMT5, RPA1, STK38L, MAPK1,
ANXA2, EIF4A3, PRMT6, HDAC2, RPL6, YWHAQ, KIF3A, TMOD3, CLTB, HSPA6, ARPC5L, PSPC1, NAA10, CDK7, RPL18, SNRPD1, OTUD4, PABPC1, RPLP1, NOP56, TMPO, EIF2AK4, CDK3, NOLC1, CLTA,
ROCK1, SPIN3, ACTC1, TUBA3C, SUMO2, CHUK, HSPA5, PIK3C2A, FLNA, ACACA, RPL30, CPNE8, VIM, POLR1F, RPS13, RPL22, SNRPD2, SLC25A3, CDK4, RBM10, ARRB2, SRPK2, HNRNPM, EFTUD2, HNRNPF,
PPP2R1A, SDHA, TUBA4A, MAP1B, RPL4, EEF1D, ZRANB2, ACTBL2, DHX15, RPS7, P4HB, HSPA9, ARHGEF12, YES1, AP2A2, PPM1B, STAT1, DNAJA1, H2AC21, TUBA1A, TUBB2A, DDX1, TUBB4A, EIF3I, RPSA,
LBR, YWHAG, MYL6, AFDN, LIMA1, LRRK2, DDX5, KIF2C, RPL36, RPL7A, PPIA, MPRIP, UBL4A, RPL3, ARHGEF6, AP2A1, PFKFB3, HNRNPR, RPL35, DDOST, G3BP1, RPLP0, SERBP1, DBN1, HSP90AA1,
MYH10, CAPZA1, POLR1B, USP24, PTCH2, C1QBP, PRPSAP2, ELAVL1, RPL11, ZYX, DGKH, H1-10, RPL12, EPB41L3, EEF1A1, MOB1A, NPM1, LEO1, H1-1, HNRNPH2, ERH, HNRNPU, BOLA2, KTN1, CLNS1A,
H1-2, RPL28, RPS15, DKC1, RPS8, PABPC4, CDK13, RPN2, CSNK1A1L, PTBP1, PAK5, DPY30, RPS2, PRMT1, CCT3, TUBB4B, QPCTL, KCTD3, DGKG, UBB, HTATSF1, MAGOH, AP2B1, RPL21, MAP3K14,
POLR1E, CALM1, VPS35, TAB1, TCOF1, SMURF1, EIF3L, UBR5, DMD, HNRNPD, RAB11FIP5, CALD1, DCD, SCYL2, RPL7, SPINDOC, SPTAN1, HSPA8, WDR26, MYOCD, PHKA2, PTN, TRIM28, ARHGAP17, GSN,
DHRS2, WEE1, LRP11, ACTG2, CAMK2D, PPM1A, ALYREF, KPNB1, NDUFS1, MAP3K1, APLP1, G3BP2, RPL31, YWHAH, PDE4D, PABPC3, PLA1A, CFL1, HSPA1L, RPS19, CTTN, HNRNPK, RPS4X, ADRM1, STXBP5,
CTPS1, ARPC5, ARHGAP21, NSUN2, RPL15, POLR1C, CTNNA1, TRIM21, FBL, ATAD3B, ARRB1, XRCC6, VCP, DYNC1H1, ACTA1, DDX3X, ARR3, HNRNPA0, YWHAE, UBA52, RPL35A, YWHAB, H2AX, DNAH3, TCF3,
HSP90AB1, SFPQ, TUBB, SF3B3, PPP1R12A, TNRC6B, EEF1A2, RPS3
